Organism: Homo sapiens
Source: Enrichr library DisGeNET
Set type: genes associated with a disease
Resource: https://www.disgenet.org

Genes (233):
ABCB1, ABCB6, ABCG2, ACAD9, ACE, ADORA2A, AIFM1, ALB, ALK, ALPL, AMT, APOE, APP, ARX, ASNS, ASS1, ATP1A3, ATP5F1A, ATP5F1E, BAG3, BCAP31, BCS1L, BSCL2, C4BPA, CA2,
CARD14, CASP3, CCL2, CCR2, CCR3, CDK5R1, CDKL5, CHD2, CLP1, CLPB, COG8, COQ2, COQ9, COX15, CP, CPT2, CSF2, CTC1, CXCL8, CXCR2, CXCR4, CYP2A6, DGUOK, DLD, DLG3,
DNM1, EEF1A1, EIF2B1, EIF2B2, EIF2B4, EIF2S2, ENO1, EPG5, ERVK-20, ERVK-6, ERVW-1, ETFA, ETHE1, F2, FADD, FARS2, FBXL4, FGF21, FH, FKTN, FOXG1, FRA16D, GABRA1, GABRA3, GABRB3,
GBA1, GCDH, GCH1, GCSH, GFAP, GFM1, GLDC, GLUL, GLYCTK, GNAO1, GPT, GPT2, GRIN1, GRIN2A, GSTM1, GSTM2, GTPBP3, HSD17B6, IBA57, IFIH1, IFNA1, IFNA13, IFNB1, IFNG, IL10,
IL6, IQSEC2, ITIH4, ITPA, KCNA3, KCNQ2, KCNQ3, LAMC2, LAMC3, LGI1, LIAS, LYRM7, MAPK10, MARK2, MAT1A, MECP2, MFF, MPO, MPV17, MT-CO1, MT-CO2, MT-CO3, MT-CYB, MT-ND1, MT-ND5,
MT-ND6, MT-TC, MT-TF, MT-TK, MT-TL1, MT-TQ, MT-TS1, MT-TS2, MT-TV, MT-TW, MTOR, MUC1, NADK2, NALCN, NAT2, NDUFAF2, NDUFS4, NDUFV2, NFU1, NRXN3, OGG1, OTC, PCDH19, PDHX, PDP1,
PGAP1, PIGA, PIGT, PLAAT4, PNPO, POLG, PPARGC1A, PPT1, PRDX2, PRND, PRNP, PRRT2, PTEN, PTPRC, PURA, RAD51, RARS2, RIGI, RMND1, RNASEH2B, RNASEH2C, RNASET2, RRM2B, SAMHD1, SCN1A,
SCN2A, SCN4A, SCN8A, SCO1, SCO2, SDHA, SEPSECS, SERAC1, SERPINE1, SERPINI1, SLC19A3, SLC1A1, SLC22A5, SLC25A1, SLC25A20, SLC2A1, SLC6A1, SLC6A5, SLC6A9, SNCA, SPTAN1, SST, STAMBP, STX1A, STXBP1,
SUCLG1, SZT2, TANGO2, TARS2, TBCD, TBCE, TBCK, TCF4, TGFB1, TH, TJP1, TK2, TLR3, TMEM70, TNF, TPK1, TRAK1, TRAPPC12, TREX1, TRS-AGA2-3, TSC1, TSC2, TSFM, TTC19, TUFM,
TXNRD1, TYMS, UBA5, UCN, UGT1A1, VEGFA, WDR45, WWOX

Set: Encephalopathies
